autosomal dominant intellectual developmental disorder 51
Xenopus laevis, Alliance of Genome Resources disease annotations

An autosomal dominant intellectual developmental disorder that has material basis in heterozygous mutation in the KMT5B gene on chromosome 11q13.

Identifier: DOID:0080232
Synonyms: autosomal dominant mental retardation 51; INTELLECTUAL DISABILITY, AUTOSOMAL DOMINANT 51; KMT5B-RELATED CONDITION; KMT5B-RELATED DISORDERS; MRD51
Parent terms: is a autosomal dominant intellectual developmental disorder
Evidence codes: IEA electronic annotation

Associated genes (2):
- kmt5b.L (lysine methyltransferase 5B L homeolog): implicated via orthology, IEA based on KMT5B (Hsa)
- kmt5b.S (lysine methyltransferase 5B S homeolog): implicated via orthology, IEA based on KMT5B (Hsa)
